Therapeutic Target Database, clinical trial target

Drugs by highest clinical status
Phase 1/2: KRN-330; MGD007 (modulator)
Phase 1: HuA33; Radiolabelled-huA33

Function: May play a role in cell-cell recognition and signaling.
Class: Immunoglobulin
Synonyms: GPA33; A33 cognate antigen; A33 antigen
Gene: GPA33
Target: Cell surface A33 antigen (GPA33)
